# cytoskeletal adaptor activity

Organism: Mus musculus
Source: Gene Ontology annotations
Aspect: molecular function
Evidence codes: IBA biological aspect of ancestor; IDA direct assay; IEA electronic annotation; ISO sequence orthology; ISS sequence or structural similarity

The binding activity of a protein that brings together a cytoskeletal protein (either a microtubule or actin filament, spindle pole body, or protein directly bound to them) and one or more other molecules, permitting them to function in a coordinated way.

Genes annotated directly (14):
- Gas2l1 (growth arrest-specific 2 like 1): enables, ISO; ISS PMID:12584248
- Cep57 (centrosomal protein 57): enables, IBA
- Add2 (adducin 2): enables, IEA; ISO
- Iffo1 (intermediate filament family orphan 1): enables, ISO
- Sptbn4 (spectrin beta, non-erythrocytic 4): enables, IDA PMID:20877009
- Bicd1 (BICD cargo adaptor 1): enables, IEA; IBA; ISO
- Ank1 (ankyrin 1, erythroid): enables, IBA; ISO
- Map1a (microtubule-associated protein 1 A): enables, IDA (has start location microtubule; occurs in brain; has input Dlg2; has start location microtubule; occurs in brain) PMID:26609151
- Add1 (adducin 1): enables, ISO
- Cep57l1 (centrosomal protein 57-like 1): enables, IBA
- Gas2l2 (growth arrest-specific 2 like 2): enables, ISS; ISO
- Micall1 (microtubule associated monooxygenase, calponin and LIM domain containing -like 1): enables, ISS; IEA; ISO
- Mark4 (MAP/microtubule affinity regulating kinase 4): enables, IDA (has input Nlrp3) PMID:28656979; IEA; ISO
- Insc (INSC spindle orientation adaptor protein): enables, IBA

Genes annotated directly: enables, IEA (4):
- Baiap2 (brain-specific angiogenesis inhibitor 1-associated protein 2)
- BC024139 (cDNA sequence BC024139)
- Bicd2 (BICD cargo adaptor 2)
- Wipf1 (WAS/WASL interacting protein family, member 1)

Further genes annotated to more specific terms (9):
- Actr1a (ARP1 actin-related protein 1A, centractin alpha)
- Actr1b (ARP1 actin-related protein 1B, centractin beta)
- Ank3 (ankyrin 3, epithelial)
- Dctn2 (dynactin 2)
- Epb41l3 (erythrocyte membrane protein band 4.1 like 3)
- Hip1 (huntingtin interacting protein 1)
- Hip1r (huntingtin interacting protein 1 related)
- Jup (junction plakoglobin)
- Palm (paralemmin)

Identifier: GO:0008093
Parent terms: is a protein-macromolecule adaptor activity
Child terms with annotated genes: cytoskeletal protein-membrane anchor activity (9)
